Gene list: Abnormal Respiratory Mechanics MP:0002314
Species: Mus musculus
Database: Enrichr library MGI Mammalian Phenotype Level 4 2024
Set type: genes associated with a phenotype
Resource: http://www.informatics.jax.org/

Genes (12):
Adora1, Bloc1s6, Cav1, Cby1, Fgf18, Hmgn5, Irx1, Kl, Lepr, Prx, Tnfrsf1a, Wwtr1
